Organism: Gallus gallus
Source: Gene Ontology annotations
Aspect: biological process
Evidence codes: IEA electronic annotation

Genes annotated directly (1):
- SIRT1 (sirtuin 1): involved in, IEA

GO term: maintenance of nucleus location
Any process in which the nucleus is maintained in a specific location within a cell and prevented from moving elsewhere.
Identifier: GO:0051658
Synonyms: maintenance of cell nucleus location
Parent terms: is a nucleus localization; is a maintenance of organelle location
